Gene set: PIP5K1C
Species: Homo sapiens
Database: Harmonizome dataset Pathway Commons Protein-Protein Interactions
Description: phosphatidylinositol-4-phosphate 5-kinase, type I, gamma. This locus encodes a type I phosphatidylinositol 4-phosphate 5-kinase. The encoded protein catalyzes phosphorylation of phosphatidylinositol 4-phosphate, producing phosphatidylinositol 4,5-bisphosphate. This enzyme is found at synapses and has been found to play roles in endocytosis and cell migration. Mutations at this locus have been associated with lethal congenital contractural syndrome. Alternatively spliced transcript variants encoding different isoforms have been described.[provided by RefSeq, Sep 2010] (NCBI Entrez Gene Database, 23396)
Link: http://www.ncbi.nlm.nih.gov/gene/23396
Set type: interacting protein
Association: protein-protein associations from low-throughput or high-throughput protein-protein interaction data
Measurement: association by data aggregation

Genes (171):
ABI1 ABI2 ACTB ACTG1 ACTR2 ACTR3 AKT1 AKT2 AKT3 AP1B1 AP2B1 APBB1IP ARF6 ARPC1A ARPC2 ARPC3 ARPC4 ARPC5 BAIAP2 BCR BRK1 BTK CD247 CD28 CD3G
CD80 CD86 CDC42 CDH1 CDH2 CDK1 CDK5 CEP43 CLTC CNTRL CPSF6 CTNNA1 CTNNB1 CTNND1 CUX1 CYFIP2 DCC DOCK1 DVL1 DVL2 DVL3 EFNB1 EFNB2 EFNB3 EPHB1
EPHB2 EPHB3 EPHB4 EPHB6 EZR FCGR1A FCGR2A FCGR3A FGF1 FGF10 FGF16 FGF17 FGF18 FGF19 FGF2 FGF20 FGF22 FGF23 FGF3 FGF4 FGF5 FGF6 FGF7 FGF8 FGF9
FGFR1 FGFR1OP2 FGFR2 FGFR3 FGFR4 FYN FZD5 GAB1 GAB2 GRAP2 GRB2 GSN HDHD2 HRAS IGHG1 IGHG2 IGHG3 IGHG4 IGKC IGKV1-5 IGKV4-1 IGLC1 IGLC2 IGLC3 IGLC6
INS IQGAP1 IQSEC1 ITGAV ITGB3 ITK ITSN1 JUP KL KLB LAT LAT2 LCK LCP2 LRP2 LRP6 LRRFIP1 MAPK3 MYO10 MYO18A NCK1 NCKAP1 NCKIPSD NTN1 PDPK1
PIP5KL1 PLCG1 PLCG2 PLD1 PLD2 PTK2 PTPRM RAC1 RAP1A RAP1B RHOA RHOB RHOC ROCK1 ROCK2 RRAS SDC1 SDC2 SDC4 SDCBP SHC1 SNX5 SOS1 SRC SYK
TEC TIRAP TLN1 TLN2 TRIM24 TRIO TXK UBC VAV1 VAV2 VAV3 VCL WAS WASF1 WASF2 WASF3 WASL WIPF1 WIPF2 WNT3A ZMYM2
